Spinocerebellar Ataxia with Epilepsy
Rattus norvegicus, Rat Genome Database disease ontology annotations

Identifier: DOID:9006476
Synonyms: Myoclonic Epilepsy Myopathy Sensory Ataxia
Parent terms: is a epilepsy; is a mitochondrial metabolism disease; is a Spinocerebellar Ataxias
Evidence codes: ISO sequence orthology

Genes annotated directly (1):
- Polg (DNA polymerase gamma, catalytic subunit): ISO from ClinVar PMID:11431686
